Organism: Homo sapiens
Source: Harmonizome dataset Sanger Dependency Map Cancer Cell Line Proteomics
Set type: cell line
Association: gene-cell line associations by differential expression of genes across cell lines
Measurement: protein expression by mass spectrometry

Higher abundance (97):
SRMS, TOMM20, SLC25A46, AGRN, EIF4ENIF1, FADS1, ALG1, MTCH1, APOO, TARS2, USP24, MRPL57, MFN2, NHERF2, MOV10, TOMM40, MRPS6, VAMP5, PODXL, UBIAD1, BCAM, DNAJC11, HSD17B10, CYCS, USP11,
ACTN4, ITPR2, RDH11, PLD3, SHKBP1, TNS3, RABGEF1, HAUS8, PDIA5, DAXX, FLG, PAK4, RHOT2, KRT80, MTR, HIGD2A, STAM2, CCDC90B, ATP2B1, ACTN2, GLS, SPINT2, KIF20A, PDHA1, TOMM5,
NUCLEOLINP2, GATB, IGHVII-60-1, MT-ATP8, ABLIM1, TTN, CYB5A, LOC105377427, TMEM11, ALB, SARS2, PDHB, APOOL, CFDP1, NPC2, ITGB8, LSS, BAZ1A, KRT74, CD47, SLC25A3, HOXA10, CPE, ABCB7, TRIM44,
LOC440792, CMAS, C19orf47, TIPRL, SPATS2, DHCR7, ISOC2, CYP51A1, OGDH, COL18A1, DPYSL5, FH, UPK3B, TOMM6, TIMM50, GRAMD1A, SENP1, ECH1, TMLHE, KRT79, HCCS, LRRN4

Lower abundance (97):
ARPC5L, DNAJB14, RPLP2, CSDE1, PDCD6IP, LARP4B, UBE2L3, UFM1, SEPHS1P7, ATG3, PPP1CA, ANP32B, CHD1L, VCP, EIF3B, RNF20, USP37, EXOC3, DRG1, METTL1, TAF15, NPLOC4, BTAF1, HNRNPF, TPT1,
BAX, MEAF6, MED11, SETD1A, JADE2, EIF3L, PFDN2, EIF3D, PQBP1, KPNA1, TALDO1, TXN, EIF3F, YWHAZ, RAD23B, CERS6, EWSR1, DNAAF5, SDC2, CASC3, SRP68, POLR1E, GTF2F1, DENR, BAG6,
PAFAH1B3, EXOSC8, PI4KA, CWC27, LTA4H, IRF3, MEMO1, DCTN3, FARSA, MPHOSPH8, KATNAL2, RBM12, ARHGAP1, CFL1, VPS4A, TNFAIP8, SCRN1, NSMCE4A, BTF3, CSTF2T, STIP1, PLIN3, SRP72, PTK2, HSPA14,
RABIF, BCCIP, PPP2R1A, MAP7D2, SRPK1, HNRNPUL1, HSF1, LSM1, PSPC1, HMGB1, ASCC2, FNBP4, USP8, GIGYF2, CC2D1A, HDDC2, CSF3, BRD4, NFRKB, SLC19A1, TMEM184C, THYN1

Gene set: KLE
Link: https://cellmodelpassports.sanger.ac.uk/passports/SIDM00686
